Disease: dysostosis
Species: Mus musculus
Database: Rat Genome Database disease ontology annotations
Description: A bone development disease that results in defective ossification of bone.
Identifier: DOID:1934
Synonyms: dysostoses
Parent terms: is a bone development disease
Child terms with annotated genes: spondylocostal dysostosis (29); brachydactyly (113); acrofrontofacionasal dysostosis (1); acrofacial dysostosis (4); contractures, pterygia, and spondylocarpotarsal fusion syndrome (4); frontonasal dysplasia 1 (1); Cenani-Lenz syndactyly syndrome (1); Laurin-Sandrow syndrome (1); Klippel-Feil syndrome (8); synostosis (328); acrodysostosis (2); Rubinstein-Taybi syndrome (12); focal dermal hypoplasia (4); orofaciodigital syndrome (21); Diaphanospondylodysostosis (1); Humerofemoral Hypoplasia with Radiotibial Ray Deficiency (1); Cousin Syndrome (1); DYSOSTOSIS MULTIPLEX, AIN-NAZ TYPE (1); Short-Rib Thoracic Dysplasia 22 without Polydactyly (1)
Further genes annotated only to more specific terms: 460
Evidence codes: IAGP association of genotype and phenotype; ISO sequence orthology

Genes annotated directly (4):
- Actb (actin, beta): ISO from CTD PMID:16685646
- Dll3 (delta like canonical Notch ligand 3): ISO PMID:10742114
- Efnb1 (ephrin B1): ISO PMID:15124102
- Kif3a (kinesin family member 3A): IAGP from MouseDO
